GO term: AF-1 domain binding
Species: Bos taurus
Database: Gene Ontology annotations
Description: Binding to an AF-1 protein domain, a ligand-independent transactivation domain which is required for the full transcriptional activity of the receptor.
Identifier: GO:0050683
Parent terms: is a protein domain specific binding
Aspect: molecular function
Evidence codes: IEA electronic annotation

Genes annotated directly (1):
- HEYL (hes related family bHLH transcription factor with YRPW motif like): enables, IEA
